Organism: Homo sapiens
Source: Probes & Drugs

Targets (5):
- ATP6AP1 (ATPase H+ transporting accessory protein 1): biochemical pActivity 7.0
- ATP6V1A (ATPase H+ transporting V1 subunit A): inhibitor
- P2RX3 (purinergic receptor P2X 3): cellular pActivity 6.12
- ADORA3 (adenosine A3 receptor): cellular pActivity 5.97
- VATB: biochemical pActivity 7.52

Compound: bafilomycin A1
